Cytochrome C oxidase-negative muscle fibers
Homo sapiens, DisGeNET, all sources

UMLS: C4021724
Class: Finding

Score 0.1 to 0.3 (24):
SLC25A4, COX6B1, COX8A, COX10, TYMP, MT-TE, MT-TN, MT-TS1, POLG, SCO1, TK2, POLG2, FASTKD2, ETHE1, RRM2B, TACO1, TRMU, TWNK, PUS1, COA8, COX14, COX20, MTFMT, PET100
